Organism: Caenorhabditis elegans
Source: WormEnrichr library GO Biological Process AutoRIF Predicted zscore
Set type: genes predicted for the term from their co-expression with genes already linked to it

Genes (200):
aat-3, abts-3, acy-1, aex-3, agr-1, ajm-1, arrd-4, ast-1, atgp-1, attf-4, B0198.3, bam-2, bbs-8, bbs-9, bug-1, C14A11.2, C29H12.6, C35E7.4, cdh-9, ceh-31, ceh-34, ceh-6, cfi-1, che-12, che-2,
cka-2, clc-6, cmk-1, cpna-5, ctbp-1, cutl-26, daf-19, daf-3, ddr-1, ddr-2, dep-1, dgn-1, dlg-1, dma-1, dop-5, dyf-1, efn-2, egl-30, egl-38, ephx-1, eri-12, exc-5, exc-7, exp-2, F07A5.4,
F10E7.9, F13E9.11, F14B8.5, F21C10.3, F25F8.1, F26E4.3, F26F12.3, F28E10.1, F32D1.3, F47G4.4, F53C3.5, F54C8.6, F54E4.3, fln-2, fmil-1, frm-3, frm-7, gogo-1, gpb-1, gpr-158, H10D18.1, H11E01.3, hbl-1, hda-4, hif-1,
hlb-1, hlh-30, hst-3.2, jac-1, jip-1, jmjd-3.1, jnk-1, K02A6.3, K05F1.6, K09F5.6, K10C3.4, kin-29, kvs-2, lad-2, ldb-1, lgc-39, lgc-4, lim-4, lin-17, lin-59, lntl-1, lrch-1, lron-11, madd-2, madd-4,
magi-1, mapk-15, max-1, mdl-1, mec-7, mig-10, miz-1, mks-3, myrf-2, ncam-1, ncx-3, nhr-1, nhr-3, nlr-1, nrx-1, olrn-1, osm-12, osm-5, pag-3, pde-4, pha-4, pitp-1, plc-1, plx-2, ptp-1,
ptp-3, qui-1, R03H10.2, R05G6.10, rgs-1, rhgf-1, ric-19, rig-1, rig-3, rrc-1, rsf-1, sad-1, scd-1, scpl-3, set-19, sfrp-1, shn-1, slo-1, sma-9, smp-1, sol-1, spc-1, stn-2, sup-12, sup-37,
syd-1, syd-9, syg-1, syg-2, T01D3.3, T04F8.9, T13H5.1, T28D6.4, tbc-7, tbx-2, ttx-1, ttyh-1, twf-2, unc-10, unc-115, unc-14, unc-16, unc-18, unc-2, unc-24, unc-3, unc-30, unc-36, unc-41, unc-44,
unc-51, unc-53, unc-70, unc-73, unc-79, unc-86, unc-9, vab-15, vab-3, W03G11.4, W06H8.6, Y102A11A.9, Y43F8C.3, Y64G10A.7, Y73F8A.5, Y97E10AR.1, Y9C2UA.1, zag-1, zchc-1A, zfh-2, zfp-1, ZK265.7, ZK287.1, znf-474, zoo-1

Set: negative regulation of neuron death (GO:1901215)
